Organism: Bos taurus
Source: Gene Ontology annotations
Aspect: molecular function
Evidence codes: IBA biological aspect of ancestor; IEA electronic annotation; ISS sequence or structural similarity

Genes annotated directly (4):
- DPP3 (dipeptidyl peptidase 3): enables, IEA
- ERMP1 (endoplasmic reticulum metallopeptidase 1): enables, IEA
- METAP2 (methionyl aminopeptidase 2): enables, IEA; IBA
- NUDT16 (nudix hydrolase 16): enables, IEA; ISS

Further genes annotated to more specific terms (57):
- MME (membrane metalloendopeptidase)
- CPE (carboxypeptidase E)
- CPA5 (carboxypeptidase A5)
- RNPEPL1 (arginyl aminopeptidase like 1)
- ADAM10 (ADAM metallopeptidase domain 10)
- METAP1D (methionyl aminopeptidase type 1D, mitochondrial)
- CPO (carboxypeptidase O)
- RNPEP (arginyl aminopeptidase)
- AGTPBP1 (ATP/GTP binding carboxypeptidase 1)
- ANPEP (alanyl aminopeptidase, membrane)
- AGBL5 (AGBL carboxypeptidase 5)
- ACE (angiotensin I converting enzyme)
- AGBL2 (AGBL carboxypeptidase 2)
- VASH2 (vasohibin 2)
- XPNPEP3 (X-prolyl aminopeptidase 3)
- CPA3 (carboxypeptidase A3)
- METAP1 (methionyl aminopeptidase 1)
- MMP14 (matrix metallopeptidase 14)
- CPB2 (carboxypeptidase B2)
- ERAP1 (endoplasmic reticulum aminopeptidase 1)
- AGBL3 (AGBL carboxypeptidase 3)
- CPA4 (carboxypeptidase A4)
- CPB1 (carboxypeptidase B1)
- DNPEP (aspartyl aminopeptidase)
- ERAP2 (endoplasmic reticulum aminopeptidase 2)
- ADAM17 (ADAM metallopeptidase domain 17)
- MMP16 (matrix metallopeptidase 16)
- CPA1 (carboxypeptidase A1)
- CPXM2 (carboxypeptidase X, M14 family member 2)
- MATCAP1 (microtubule associated tyrosine carboxypeptidase 1)
- AOPEP (aminopeptidase O (putative))
- PRCP (prolylcarboxypeptidase)
- NAALAD2 (N-acetylated alpha-linked acidic dipeptidase 2)
- LAP3 (leucine aminopeptidase 3)
- CNDP1 (carnosine dipeptidase 1)
- PREP (prolyl endopeptidase)
- NPEPPS (aminopeptidase puromycin sensitive)
- CPZ (carboxypeptidase Z)
- CPM (carboxypeptidase M)
- CPQ (carboxypeptidase Q)
- AGBL1 (AGBL carboxypeptidase 1)
- VASH1 (vasohibin 1)
- A0AAA9S380
- TRHDE (thyrotropin releasing hormone degrading enzyme)
- DPEP2 (dipeptidase 2)
- CNDP2 (carnosine dipeptidase 2)
- FOLH1 (folate hydrolase 1)
- ENPEP (glutamyl aminopeptidase)
- CPN1 (carboxypeptidase N subunit 1)
- DPEP1 (dipeptidase 1)
- XPNPEP2 (X-prolyl aminopeptidase 2)
- CPXM1 (carboxypeptidase X, M14 family member 1)
- XPNPEP1 (X-prolyl aminopeptidase 1)
- PEPD (peptidase D)
- CPD (carboxypeptidase D)
- LVRN (laeverin)
- CPA6 (carboxypeptidase A6)

GO term: metalloexopeptidase activity
Catalysis of the hydrolysis of a peptide bond not more than three residues from the N- or C-terminus of a polypeptide chain by a mechanism in which water acts as a nucleophile, one or two metal ions hold the water molecule in place, and charged amino acid side chains are ligands for the metal ions.
Identifier: GO:0008235
Parent terms: is a metallopeptidase activity; is a exopeptidase activity
Child terms with annotated genes: metallocarboxypeptidase activity (30); metalloaminopeptidase activity (21); metallodipeptidase activity (8)
